Regulator: E2F4 (E2F transcription factor 4)
Species: Homo sapiens
Database: RegNetwork

Targets (1421):
FOXM1, GTSE1, PRDM6, SRSF2, PARD6B, DGCR8, POLA2, MSH5, DLG3, NCBP2, SULT2A1, C4orf33, HAT1, SLITRK1, SRCAP, TP73, CTDSP1, ESYT1, DNAJC9, TMEM132E-DT, KLHL35, CSF1, MRPL12, HIRA, PCDHGC3,
PCNT, HMMR, DENR, HAUS8, SLC20A1, TMEM60, NR2C2AP, RFC2, HUS1B, SMAD3, CDC25A, DDX21, ZRANB2-AS1, TMEM256, NBEAL2, KNL1, CCNT2, PAN2, TBL2, LPL, UXS1, XRCC6, ACTL10, CAV1, CYP1B1,
SYNE1, PCLAF, KCNQ3, MCM5, FPGT-TNNI3K, TERT, BRPF3, CKS1B, MIR1914, H2AC18, CELF4, CLIC1, CHMP2A, GTPBP1, LOC100132215, MIR26B, HMGA1, THAP7, PRNP, PARPBP, CDC37L1, KCNC1, BCL6B, RIF1, ATP5PF,
CLTA, NOL3, BROX, SOX15, TRIP12, SCRT2, TRAF2, DCAF16, EIF4A1, KCNS2, H2BC11, FCHSD1, HNRNPD, DIRAS3, H2BC4, PDZD11, AHDC1, PHF5A, CACHD1, BUB3, GLRA3, PPARG, KIF14, ITGB1BP2, FAAP24,
CRKL, SMC1A, ST7-OT4, RHD, KCNA3, SOX3, DDIAS, CTNNB1, CUTC, FANCD2OS, CHST11, PRORP, CDCA5, SPN, PPP1R12B, MZF1-AS1, H2BC21, CDH16, TASOR, PANK2, FBLN1, MATCAP2, DEPDC1B, SNAR-F, ASF1B,
FANCI, HS6ST3, SPSB1, SIX5, MIR9-2HG, MIR1306, DNAJB14, FGFR3, RAD18, LSG1, SMC4, ERF, GTSE1-DT, CLSPN, GPRC5B, MSH2, ARHGAP36, MAP3K7, CHRM4, HLTF, DSN1, LURAP1L, YWHAH, BRD8, SRP68,
SNTA1, RIPOR1, RBL1, CBX1, ZFPL1, CIT, ELAVL4, PRRT2, BMPR1B, GPAA1, GJB2, P2RX3, EPM2AIP1, PWP2, SLC30A1, SRSF7, MIR378D2, CBFA2T2, SETD1B, GON4L, EIF4H, MYBL2, FANCD2, RPA2, MACIR,
MIR129-2, SAP30, TEX9, MIR124-2HG, STAT5B, MAP7D1, TCEANC2, MAPT, SETD2, SCX, LIN28B, ZIM2, NUSAP1, MEIS1-AS3, TGFBR1, BUB1B, ANKRD30BL, PRPF38A, H2AZ1, SLC10A7, KCNA7, NMT2, ZWINT, B3GALT6, DLEU1,
PHYHIPL, IFT43, SOX9, GINS1, PTPRB, NDN, GBA1, ARHGAP1, THOP1, SCN8A, BARX1, OTX2, HTR7, ITGB3BP, LAMTOR1, PDXK, CPNE5, SUMO3, MBP, HOXB7, MYCNOS, SDC1, MIR3618, PPIE, HOXB9,
SPC24, LOC100133315, RAB3GAP1, INSM1, CFAP20, NALF1, ROCK1P1, SMCHD1, PBK, HMGN2, EHD1, MYCL, CAPRIN1, PIGQ, TRAF3, HMGB3, ZNF653, CSDE1, PTRHD1, MEPCE, TMEM80, CCDC116, TRAPPC11, H3P6, DIAPH1,
MCM10, METTL3, H2BC13, POLR2F, TUBB, MIR92A1, IER5L, TAFA4, GNB5, SP1, ECEL1, PPM1D, DUSP29, MT3, CAMK2A, RPS8, RPL15, LPAR2, ZMAT1, DPP4, PTMA, MKI67, RBL2, APBB2, KIF2C,
AP4M1, CSTF3, USP5, SEH1L, CSRP2, DOCK9, RNF227, PSMA7, RUFY4, MAPK8IP3, CHRDL1, MTHFD1, YDJC, ATP8B5P, CSTF1, LIME1, UMPS, KLHL21, RET, CCT3, SLC6A3, MBD2, RUMY1, IPO11, CCHCR1,
PRRC2C, DEK, GLI2, MTFR2, RASAL2, DYRK1A, XPO1, BABAM2, RCOR2, RSRC2, SRRM2, KIAA1143, CCDC34, SLC35F6, ARL6IP6, OR2C1, RAD54L, MCM3, KIF20A, HOXC10, LRRC49, TMX2, TTC24, ALOXE3, NECTIN3-AS1,
VARS2, SLC41A1, TK1, MRPL40, NSFP1, UBR7, PTBP3, CHMP4A, MRPL49, ARID3A, ARF5, SMARCE1, PCDHGA9, CDC45, E2F3, DNAJC9-AS1, LRRC4C, SNHG32, SV2B, MIR1244-1, HNRNPA0, LRTOMT, GATA1, SLBP, DDX42,
RTTN, PROX1, NRK, SMAD4, MIR17, PLK4, BRD2, PLSCR1, OIP5, DBF4, RSPH14, GBA1LP, ATP5PB, LHX3, STUM, IDH3G, ORC2, NFATC4, TCP1, HNRNPDL, MIR196B, AKR7A2, CIDECP1, NSD3, LINC01619,
GADD45A, NES, ZNF384, SNORD2, RAB11FIP3, PSMB8, CCT6B, ARHGEF9, RBM26-AS1, CTDNEP1, NR6A1, LSR, PCDH18, SMC3, MRGPRF, GNB1L, NAP1L4, CNOT9, CDCA7, SLC44A4, RPA3, ERBB3, SMIM5, CDH13, CEP57,
FABP3, CRABP1, TCF4, SNORD54, CSE1L, DUT, OSR1, SLC39A14, BUB1, STK35, CDT1, ANO8, NLGN2, CHRD, PHOX2A, CCDC78, PAQR4, REXO5, TMEM258, MORC4, LUC7L2, SLC6A2, ASH2L, RNPS1, RBM12B-AS1,
MYOZ3, AGBL5, CD7, C1orf35, SUPT4H1, GNB3, ZGRF1, ADCY1, TFAP4, TADA3, LINC00602, USP2, ZFP36L1, DIDO1, MND1, CDC42BPA, TMEM256-PLSCR3, CIB2, CREG2, FECH, HS6ST1, CALR, IQGAP3, CHST14, COPS6,
PRKCE, ANLN, GORASP2, IL2RA, CTDSPL2, NOTCH2, ZNF830, H2AC21, TMEM108, TMEM129, MIR1227, RABIF, DDX12P, RAI1, PCDH7, PRKDC, EIF4A2, PRDM8, PABPC1, KIF18B, POLR2M, ZNF524, BMP15, IGF1R, H2AC17,
GRIN3A, TAP1, ARMC5, GALR2, SYNGR3, PIGF, MIR935, CDCA3, CYP19A1, HES7, CCDC121, XKR5, MXD3, LGI2, CREG1, SRSF8, DNMT1, GMPPB, SNORA4, PRPS2, BRD7, SAP30BP, DHX40, NSF, NCAPH,
ALKBH5, TYRO3, CNBP, HMGB1, ZKSCAN2, XRCC1, TTI1, SEPTIN5, ZFAS1, DDX11, WNT9A, H3-3A, CD151, C2CD4C, TSPY2, MIR636, MIR618, GAD1, RTKN, RTN4R, GIN1, EFCAB5, MIR4751, CEP89, DPEP1,
SENP1, UBC, SP3, SPAG5, MIR1915HG, RBM22, SHB, MIR3615, MORF4L1, MELK, CNTLN, IL1RAPL1, ARID1A, DTL, CRELD2, RHCE, TFRC, NFYC-AS1, PTPRK, MRFAP1, EFCAB7, RIPK2, PRR14L, NECTIN1, RGMA,
CBX5, NUF2, LINC01124, TRIP10, RAB11FIP5, TMEM200B, NIPBL, ST7, TRMT2A, GATA3-AS1, VCP, UNCX, SIRPA, TPT1-AS1, ESCO2, IGFBP3, MIR4738, CENPW, PCSK2, SNORD12C, H2BC3, SRPRA, TRA2B, PEX12, ERP29,
CNOT6L, MED21, C19orf48P, PTPRZ1, STAM, ASTN1, CKS2, PIGN, CENPS, DRG1, REEP1, PHC1, DYNC2I2, ZEB1, APIP, BACH1, LMAN2, INTS7, HAPSTR1, WEE1, KANSL1, TOMM40, SFT2D3, KANSL3, TFAM,
GABRA5, C2CD2L, GINM1, FST, MIR4781, TACR3, SGO1, FANCG, TRAIP, DAXX, YPEL1, RANBP1, USP25, AURKB, REL-DT, SLC39A5, GAMT, LINC00933, TMEM179B, FDFT1, DUSP4, CR1L, DSCC1, ATAD2, GLYR1,
EN2, PPRC1, MIR3917, CNNM1, AHCTF1, NCAPG2, GRK3, UNG, KIRREL1, ACBD6, IGF2, METTL4, GABPA, MCFD2, CDCA8, ADAMTS19, MAD2L1, POU4F1, EIF5A, CATSPERD, TP53, USP49, KLK3, SEZ6, TEDC1,
EDC3, ATM, NXT1, LINC00938, RBM15, NOG, BSPRY, FGF7, PRLHR, ZNF771, XRCC2, RIBC1, GPR158, MCMBP, TCF19, IRX5, MCM8, WBP2NL, SMG6, EPO, IFNAR2, DMRT1, MCF2L, ERBIN, ILF3-DT,
SYCE2, MIR218-1, UTP4, SCUBE3, LOC283856, FANCC, FEZF1, PPIG, TFDP1, TMEM132E, TMPO, PTPN14, ZNF280D, RPS3A, FANCF, RFC4, H4C9, EIF2B2, LRRC14, HCN3, NFKB2, H3C2, KRT19, DHX30, MSH6,
NDC1, RHOBTB1, HAGHL, SLC16A2, GRM7, ADM, IPO4, CBLB, MIMS2, KDM6A, METTL15, ARSJ, PPP3CA, POLD1, PLSCR4, RUMY4, SSBP3, NAA50, METTL18, COX7C, THAP7-AS1, CRAMP1, LINC00629, NKD2, RABEP1,
USP44, ZNF267, ZFX, RAB8A, HNF4A, SP6, MBNL1, NUDT15, SNORD12, ETFB, ZNF444, NOTUM, PXMP2, NUP214, CA5A, NRGN, FUT2BP, ZNF804A, YY1, DLL4, MSH3, KLF10, SHROOM4, RPS6, EXO1,
ATP10A, GLUD1, CEACAM1, FBXW4, PNPLA8, ACTR5, UCK1, GAPDH, TENT4A, PPP1R7, LATS2, SOX4, NR2F1, MAPK1, CFL1, SNORD10, MAPT-IT1, GMNN, RIMS2, TJP3, FBXO9, SIK2, GRWD1, PLEKHJ1, TACC3,
ENKD1, NKX6-2, MCIDAS, EXOSC9, XPO7, GLCE, AKAP13, ZRANB3, POLD2, GPX2, CDKN1B, NCAPG, DNAH6, TRRAP, PRKG2, AIF1L, RFC3, H2BC14, ETS1, LINC01126, TPBGL, MIR1248, H2AX, ZNF574, RECQL4,
PIP4K2B, ZCCHC3, APPL1, MCM6, MRTO4, THAP10, MIR196A2, PABIR2, ECPAS, CNNM3, TSPAN7, MIR3143, NUP62, LOC150776, NTRK3, CADPS, LINC00466, SLC25A32, SLC25A20, UXT-AS1, LGALS1, H2AC14, TMEM143, PIMREG, PHF19,
TRMT6, APLN, MIR1282, PEG10, CEP295, RTBDN, S100A6, CMC2, ZNF180, TRAPPC9, SDF2L1, DMC1, KIF24, SNORA63, FAM76B, SMAD2, TRADD, BTBD10, GYPC, GNAO1-AS1, PDCD7, MYCN, TTC33, TICRR, NFE2L1,
ANKRD13D, MYC, TMEM187, LRCH3, WNT5A, IL4I1, EPHB3, CRADD, SCAI, VHL, PPCS, ASPM, AARSD1, MAFA, SPMIP1, CAMK2N2, PARK7, TOPBP1, NSFL1C, TERF2IP, PRODH, PDXP, RPS15, CDKN2D, OXR1,
ABHD10, CENPO, EMC6, CLPX, CBX3, SMS, ITPR1, CCNB1, GARRE1, SEMA6D, FABP5P3, SLC25A31, SRRM1, MIR1915, CLK2, STIL, KIF22, SORL1, PTTG1, SIVA1, RSBN1, MIR17HG, NEU1, ZBTB4, GCH1,
DZIP1L, CA2, CTH, MIR20A, TSC22D1-AS1, CIMAP1B, ACTA1, KIF15, SYP, NFYA, BLM, NOTCH2NLA, FOXL3-OT1, ZNF367, ADRM1, NKTR, STOML2, HOXA-AS3, SNORD12B, ZNF644, SKP1, PRR12, GINS2, NOLC1, PPP1R3C,
MIMT1, PRPSAP1, OTUD7B, STAG1, ALDOA, SLC10A3, RBPMS-AS1, CTCF, NPAS3, TAS2R38, HOTTIP, AR, FZD9, KIFC1, AMIGO1, HPGD, NHERF1, RAB11B, RPS4X, VAC14, FANCB, NPR3, DNAJC11, CLK3, CENPE,
BARD1, HTRA1, PAX6, TRIM28, PRC1, KLHDC1, LOC728392, ZNF224, EDEM3, TIMELESS, MZB1, H3C10, STAT5A, CSNK2B, MRPS6, NHLRC2, FBXO2, NUP155, SLCO4A1, POLR3D, NUP153, BCR, CFAP57, IGF2BP1, TMEM53,
PTGS2, OARD1, RUNDC1, RTL10, RRM1, RCCD1, CDK1, PIM1, MIR1247, GEN1, GGA1, PI4KA, MRPL24, PLCL2, ERH, PLK1, OVOL2, BAP1, SUZ12, AMIGO3, HNRNPUL1, POLR1G, H2AC12, EML2-AS1, NEK2,
ATN1, YTHDC1, KMT5A, TBX19, SS18L1, POLR2D, PAK6-AS1, REL, DHRS3, PEG3, SEBOX, LRRFIP1, RPL29, CARMIL2, SEPTIN8, HSPD1, SPO11, POLD3, TP53I13, PDGFA, RHNO1, SLC4A2, GPANK1, CCND1, JUN-DT,
TLL2, GAL3ST4, ABCA1, MIS12, ZBED11, TYMP, KCND2, PLA2G15, LZTR1, ENDOD1, XCE, SORCS2, SESN1, PGAP1, TOP1, JUN, DACT2, HCN4, ANAPC15, ASPSCR1, NELL2, NFIL3, HCFC1, STMN1, CNOT10,
SPRY2, RMDN3, TEAD4, RPS13, MDGA1, EZH2, SIM2, EHBP1, TTK, GP1BB, GPR19, RAD51, ZIC4, MIR1244-3, ID3, TBC1D31, RAD23A, OPRM1, SLC1A5, STAG2, BCL11A, EPS15L1, MCM7, SSBP4, DUOXA2,
NFATC2IP, AFMID, PLCG1, NUDT2, SNORA81, CCDC85C, DCTPP1, LIN54, VPS4A, WRAP73, TROAP, ZNF516, LMNA, ALG8, SUGP1, UBE2T, CRIM1-DT, ATF5, SLC6A4, RB1, ARHGEF39, RASSF4, ARHGAP6, TCEAL5, LHX2,
VAT1, ACTG1, MIR1244-2, ZNF503-AS2, AP1S1, UBE2S, SLC35A3, FEN1, SLC12A2, OGFR, TOP2A, C6orf52, SGCZ, KCNRG, CAMK2B, HOXC12, COX8A, GDE1, KIAA0825, RSBN1L, B4GALT1, TMEM92, YBX2, CDH2, RUMY2,
TSNAX, NSD2, CSRNP1, PIM2, ARHGAP11A, CYP2R1, DIAPH3, CBX8, SNIP1, INSIG1, SNORA67, SMIM32, EML6, LIN37, CDK5R1, E2F1, NINL, COLGALT1, ADARB1, MGC12916, CDC25C, UBE2D3, CUX1, EXT1, MIR18A,
SKA1, DECR2, SRSF10, TRMT13, H2AC13, HS3ST3B1, SH3BGR, NDC80, ERI2, SNHG1, PDE9A, SAP30L, PPP2R2B, GGPS1, AUNIP, SPC25, SHC1, NKX2-4, H2AC11, ATP2C2, PPIL2, SLC25A14, VAMP3, SNORA48, TRIM39-RPP21,
TXNDC11, G6PD, FUS, NCR2, GALNT11, CCNA2, BECN1, MIR19B1, COG8, UHRF1, BRCA1, SUMO2, RPS20, RCC1, SNORA29, BIRC5, SMC2, SLC22A23, C10orf88, CALM1, ZEB2-AS1, C17orf67, CDC6, TAF7, WDR62,
CDX4, ARHGDIG, SRSF1, LRRC4, LINC01116, TRIB3, CBX6, CASP8AP2, DHX9, POLE2, PARD3, TRIP13, MZT1, TYMS, MCM4, SKP2, NASP, MDC1, SFPQ, TNXB, HDAC8, TUFT1, LIN52, LINC00114, CAP1,
N4BP2L1, PATL1, CEP55, SMARCB1, HNRNPUL2, MYL3, TMEM116, INCENP, SPOCK3, ACTMAP, ZBTB22, AMPD2, HASPIN, CTDSPL, NLGN3, CENPU, PCDHB10, EGR4, PTBP1, UBE2C, PHKB, SUV39H1, CBS, TRIM59, IGF2R,
PDE4B, XKR7, ALDH5A1, CHCHD7, TLL1, HAMP, C21orf58, BRSK2, CDK2, KIF23, PCNA, TRIM37, PAGR1, SPCS3, ATF7, MUM1, RABL6, FHOD1, FPGT, PRIM2, SNX19P2, THEM6, MLH1, HOXA10, STX5,
NPY1R, FOXRED1, LIN7A, H2BC17, AFG2B, PTH2, NOL4L, PROB1, PKMYT1, BAHCC1, LTN1, TLE3, XIAP, RPL23A, PLEKHH3, ATL3, LMBRD2, CASP2, ATPAF1, PRRG3, SALL1, CENPM, ORC1, LINC00473, CEP152,
MPPED2, TUG1, HRH3, SLC3A2, FARS2, PPIA, GBX2, APOM, EMC3, TEPSIN, PRKCSH, GNPTG, BHLHE23, SNAP29, LTBP4, BRD9, PPP6R3, RASGRP3, GTF3C2, ANTKMT, THAP4, ATAD1, CSTF2T, SNORA37, SMARCA4,
RPL36AL, E2F2, SP8, RHOC, KCNQ4, WNK1, CASC15, SCYL3, TRIM39, BORA, NDUFC1, DHFR, TANGO2, SPHK1, CCDC59, PIGV, MAP3K5, NXT2, KHDRBS1, ZDHHC17, HMGB2, OTX1, FBRSL1, ERI3, ABCG1,
SLC25A4, OGFOD2, RBSN, SPACDR, LOC285074, NUCLEOLIN, ATAD5, ETF1, SYNGR1, F3, UBE2M, KLF9, CCDC12, COL4A2, RRM2, BRPF1, COL4A1, DCTN3, MAMSTR, CES4A, APRT, TFAP2C, MIR19A, PCSK1, PKN2,
TMX2-CTNND1, GNAS, LACTB2-AS1, SCARNA11, PPP1R9B, TFDP2, SV2C, HORMAD1, CDC7, KIF4A, CENPA, MYT1, SULT4A1, RUSC1, MFSD11, ZACN, POLR3GL, SEZ6L2, GHRH, KLHDC3, TMEM245, MAPRE1, RBM28, ING2, ARF3,
EFNB1, SAYSD1, ARRDC3, UFD1, PRR36, LRRC36, PHOX2B, SLC16A6, CALB2, PCNA-AS1, MIRLET7I, CHEK1, ADCY10, FANCL, NETO1, GLB1L2, MIR130A, CCNT1, FBXO5, ITGA3, RNF168
